# KEGG_MEDICUS_REFERENCE_INACTIVE_COMPLEX_FORMATION_BY_PHOSPHORYLATION_OF_EIF2ALPHA

Organism: Homo sapiens
Source: MSigDB 2026.2.Hs, KEGG MEDICUS pathways

Pathway Definition from KEGG: (EIF2AK1,EIF2AK2,EIF2AK3,EIF2AK4) -- (EIF2S1+Pi)+(EIF2S2+EIF2S3)+GDP -> (EIF2S1+Pi+EIF2S2+EIF2S3+GDP+EIF2B). Inactive complex formation by phosphorylation of eIF2alpha. Pathway ID: N02048. Pathway type: Reference. Pathway class: nt06552 Integrated stress response (ISR) signaling pathway.

Members (12):
- EIF2B5 (eukaryotic translation initiation factor 2B subunit epsilon)
- EIF2B1 (eukaryotic translation initiation factor 2B subunit alpha)
- EIF2S1 (eukaryotic translation initiation factor 2 subunit alpha)
- EIF2AK1 (eukaryotic translation initiation factor 2 alpha kinase 1)
- EIF2AK3 (eukaryotic translation initiation factor 2 alpha kinase 3)
- EIF2S3 (eukaryotic translation initiation factor 2 subunit gamma)
- EIF2B2 (eukaryotic translation initiation factor 2B subunit beta)
- EIF2S2 (eukaryotic translation initiation factor 2 subunit beta)
- EIF2AK2 (eukaryotic translation initiation factor 2 alpha kinase 2)
- EIF2B3 (eukaryotic translation initiation factor 2B subunit gamma)
- EIF2B4 (eukaryotic translation initiation factor 2B subunit delta)
- EIF2AK4 (eukaryotic translation initiation factor 2 alpha kinase 4)

Exact source: N02048
